Organism: Homo sapiens
Source: miEAA, miRTarBase mature

microRNAs (7):
- hsa-miR-20b-3p
- hsa-miR-3137
- hsa-miR-3686
- hsa-miR-4652-3p
- hsa-miR-4743-3p
- hsa-miR-589-3p
- hsa-miR-627-3p

microRNA set: RASL11B
